Organism: Homo sapiens
Source: Enrichr library Elsevier Pathway Collection
Set type: genes taking part in a curated pathway
Resource: http://www.transgene.ru/disease-pathways/

Genes (36):
- GNAO1 (G protein subunit alpha o1)
- GNA13 (G protein subunit alpha 13)
- GNAS (GNAS complex locus)
- BRAF (B-Raf proto-oncogene, serine/threonine kinase)
- RAP1A (RAP1A, member of RAS oncogene family)
- ITPR1 (inositol 1,4,5-trisphosphate receptor type 1)
- PIK3CA (phosphatidylinositol-4,5-bisphosphate 3-kinase catalytic subunit alpha)
- RPS6KB1 (ribosomal protein S6 kinase B1)
- MAP2K1 (mitogen-activated protein kinase kinase 1)
- MAP2K2 (mitogen-activated protein kinase kinase 2)
- ADCY3 (adenylate cyclase 3)
- AKAP3 (A-kinase anchoring protein 3)
- GNA11 (G protein subunit alpha 11)
- PLCB1 (phospholipase C beta 1)
- NFKB1 (nuclear factor kappa B subunit 1)
- JAK2 (Janus kinase 2)
- NKX2-1 (NK2 homeobox 1)
- TSHR (thyroid stimulating hormone receptor)
- TG (thyroglobulin)
- RAPGEF3 (Rap guanine nucleotide exchange factor 3)
- JAK1 (Janus kinase 1)
- ADCY2 (adenylate cyclase 2)
- PDPK1 (3-phosphoinositide dependent protein kinase 1)
- MTOR (mechanistic target of rapamycin kinase)
- TPO (thyroid peroxidase)
- CREB1 (cAMP responsive element binding protein 1)
- CGA (glycoprotein hormones, alpha polypeptide)
- JUN (Jun proto-oncogene, AP-1 transcription factor subunit)
- MAPK1 (mitogen-activated protein kinase 1)
- GNAQ (G protein subunit alpha q)
- AKT1 (AKT serine/threonine kinase 1)
- TSHB (thyroid stimulating hormone subunit beta)
- RAF1 (Raf-1 proto-oncogene, serine/threonine kinase)
- GNA12 (G protein subunit alpha 12)
- STAT3 (signal transducer and activator of transcription 3)
- FOS (Fos proto-oncogene, AP-1 transcription factor subunit)

Gene set: Thyroid Dysfunction
